Organism: Danio rerio
Source: ZFIN single-gene phenotypes, by affected structure or process
Aspect: biological process

Genes whose perturbation gives this phenotype (1):
- serpinc1 (serpin peptidase inhibitor, clade C (antithrombin), member 1): (process quality) serpinc1<zf548/zf548> ZDB-PUB-140507-1

Phenotype: regulation of circulating fibrinogen levels
Any process that modulates the quantity of fibrinogen circulating in the bloodstream.
Identifier: GO:0044537
Parent terms: is a regulation of biological quality
